GO term: telomerase holoenzyme complex assembly
Species: Canis lupus familiaris
Database: Gene Ontology annotations
Description: The aggregation, arrangement and bonding together of a set of components to form a telomerase holoenzyme complex.
Identifier: GO:1905323
Synonyms: telomerase holoenzyme complex formation
Parent terms: is a protein-RNA complex assembly
Aspect: biological process
Evidence codes: IEA electronic annotation

Genes annotated directly (3):
- HSP90AA1 (heat shock protein 90 alpha family class A member 1): involved in, IEA
- NAF1 (nuclear assembly factor 1 ribonucleoprotein): involved in, IEA
- NVL (nuclear VCP like): involved in, IEA
